Phenotype: chemical compound accumulation: decreased (branched-chain amino acid)
Species: Saccharomyces cerevisiae S288C
Database: Saccharomyces Genome Database phenotype annotations
Parent terms: is a chemical compound accumulation: decreased

Genes whose perturbation gives this phenotype (2):
- AAN1 (Aan1p): null, classical genetics, significant decreased in the level of free BCAAs in whole-cell extracts compared to wt PMID:35577788
- BAT1 (branched-chain-amino-acid transaminase BAT1): null, classical genetics, significant decreased in the level of free BCAAs in whole-cell extracts compared to wt PMID:35577788
